s100a9
Homo sapiens, Harmonizome dataset GeneRIF Biological Term Annotations

S100 calcium binding protein A9. The protein encoded by this gene is a member of the S100 family of proteins containing 2 EF-hand calcium-binding motifs. S100 proteins are localized in the cytoplasm and/or nucleus of a wide range of cells, and involved in the regulation of a number of cellular processes such as cell cycle progression and differentiation. S100 genes include at least 13 members which are located as a cluster on chromosome 1q21. This protein may function in the inhibition of casein kinase and altered expression of this protein is associated with the disease cystic fibrosis. This antimicrobial protein exhibits antifungal and antibacterial activity. [provided by RefSeq, Nov 2014] (NCBI Entrez Gene Database, 6280)

Set type: biological term
Association: gene-biological term associations from literature-supported statements describing functions of genes
Measurement: association by literature curation

Genes (42):
- TLR4 (toll like receptor 4)
- RELA (RELA proto-oncogene, NF-kB subunit)
- BSG (basigin (Ok blood group))
- S100A12 (S100 calcium binding protein A12)
- NFE2L2 (NFE2 like bZIP transcription factor 2)
- S100A4 (S100 calcium binding protein A4)
- CCT3 (chaperonin containing TCP1 subunit 3)
- XRCC5 (X-ray repair cross complementing 5)
- CNDP1 (carnosine dipeptidase 1)
- LASP1 (LIM and SH3 protein 1)
- HIF1A (hypoxia inducible factor 1 subunit alpha)
- LGALS7 (galectin 7)
- XRCC6 (X-ray repair cross complementing 6)
- CYBB (cytochrome b-245 beta chain)
- AGER (advanced glycosylation end-product specific receptor)
- HSPA4 (heat shock protein family A (Hsp70) member 4)
- NLRP3 (NLR family pyrin domain containing 3)
- EGFR (epidermal growth factor receptor)
- ENO1 (enolase 1)
- FKBP4 (FKBP prolyl isomerase 4)
- CCN2 (cellular communication network factor 2)
- ARHGDIA (Rho GDP dissociation inhibitor alpha)
- PPIA (peptidylprolyl isomerase A)
- HADHA (hydroxyacyl-CoA dehydrogenase trifunctional multienzyme complex subunit alpha)
- S100A8 (S100 calcium binding protein A8)
- KRT1 (keratin 1)
- LCP1 (lymphocyte cytosolic protein 1)
- RUVBL1 (RuvB like AAA ATPase 1)
- B2M (beta-2-microglobulin)
- BANF1 (barrier to autointegration nuclear assembly factor 1)
- CD69 (CD69 molecule)
- LILRB1 (leukocyte immunoglobulin like receptor B1)
- IL10 (interleukin 10)
- SMAD4 (SMAD family member 4)
- FTL (ferritin light chain)
- IL18 (interleukin 18)
- COL6A1 (collagen type VI alpha 1 chain)
- TUBB4A (tubulin beta 4A class IVa)
- PLA2G6 (phospholipase A2 group VI)
- PARP1 (poly(ADP-ribose) polymerase 1)
- PCMT1 (protein-L-isoaspartate (D-aspartate) O-methyltransferase)
- S100A9 (S100 calcium binding protein A9)
